COX4I1 (Homo sapiens): relations recorded in MSigDB transcription factor motif sets

COX4I1 has its expression controlled by ESRRA; SF1.